p38MAPK cascade
Candida albicans SC5314, Gene Ontology annotations

A MAPK cascade containing at least the p38MAPK (MAPK14) MAP kinase, or Hog1 in yeast. It starts with the activation of a MAP3K, and the consecutive activation of a MPK2K and of p38MAPK. The cascade can also contain an additional tier: the upstream MAP4K. The kinases in each tier phosphorylate and activate the kinases in the downstream tier. The p38MAPK cascade is activated by stress signals, including hyperosmolarity, as well as by G protein-coupled receptors, growth factors, and cytokines, and results in cellular responses such as cell proliferation, cell differentiation, apoptosis and inflammation.

Identifier: GO:0038066
Synonyms: p38 cascade; p38 MAPK cascade
Parent terms: is a MAPK cascade
Aspect: biological process
Evidence codes: IBA biological aspect of ancestor; IEA electronic annotation

Genes annotated directly (4):
- CAALFM_C112430WA (uncharacterized protein): acts upstream of or within, IEA
- HOG1 (mitogen-activated protein kinase): acts upstream of or within, IEA
- SSK2 (mitogen-activated protein kinase kinase kinase): acts upstream of or within, IEA
- STE11 (mitogen-activated protein kinase kinase kinase): involved in, IBA
